# transcriptional repressor complex

Organism: Homo sapiens
Source: Harmonizome dataset GO Cellular Component Annotations 2015
Set type: cellular component

A protein complex that possesses activity that prevents or downregulates transcription. (Gene Ontology, GO_0017053)

Genes (70):
- ZNF350 (zinc finger protein 350)
- ZBTB16 (zinc finger and BTB domain containing 16)
- ETV3 (ETS variant transcription factor 3)
- ZFPM1 (zinc finger protein, FOG family member 1)
- HDGF (heparin binding growth factor)
- CHD5 (chromodomain helicase DNA binding protein 5)
- HDAC3 (histone deacetylase 3)
- SMARCC2 (SWI/SNF related BAF chromatin remodeling complex subunit C2)
- DDX20 (DEAD-box helicase 20)
- RLIM (ring finger protein, LIM domain interacting)
- MTA1 (metastasis associated 1)
- SALL1 (spalt like transcription factor 1)
- TBL1X (transducin beta like 1 X-linked)
- C1D (C1D nuclear receptor corepressor)
- PRDM16 (PR/SET domain 16)
- ELANE (elastase, neutrophil expressed)
- NCOR2 (nuclear receptor corepressor 2)
- TBX15 (T-box transcription factor 15)
- JUN (Jun proto-oncogene, AP-1 transcription factor subunit)
- LIN52 (lin-52 DREAM MuvB core complex component)
- NCOR1 (nuclear receptor corepressor 1)
- DEPDC1 (DEP domain containing 1)
- JAZF1 (JAZF zinc finger 1)
- CHD4 (chromodomain helicase DNA binding protein 4)
- GLI3 (GLI family zinc finger 3)
- SP3 (Sp3 transcription factor)
- HDAC4 (histone deacetylase 4)
- CSNK2A1 (casein kinase 2 alpha 1)
- TBL1XR1 (TBL1X/Y related 1)
- YWHAB (tyrosine 3-monooxygenase/tryptophan 5-monooxygenase activation protein beta)
- INSM1 (INSM transcriptional repressor 1)
- MBD3 (methyl-CpG binding domain protein 3)
- AKIRIN2 (akirin 2)
- SMARCE1 (SWI/SNF related BAF chromatin remodeling complex subunit E1)
- MTA2 (metastasis associated 1 family member 2)
- PHF12 (PHD finger protein 12)
- ARID4A (AT-rich interaction domain 4A)
- CCND1 (cyclin D1)
- GATAD2A (GATA zinc finger domain containing 2A)
- RBBP8 (RB binding protein 8, endonuclease)
- CTBP2 (C-terminal binding protein 2)
- GFI1 (growth factor independent 1 transcriptional repressor)
- HDAC2 (histone deacetylase 2)
- LIN9 (lin-9 DREAM MuvB core complex component)
- RBBP4 (RB binding protein 4, chromatin remodeling factor)
- RCOR1 (REST corepressor 1)
- CORO2A (coronin 2A)
- SKI (SKI proto-oncogene)
- HMGB1 (high mobility group box 1)
- HDAC1 (histone deacetylase 1)
- APPL2 (adaptor protein, phosphotyrosine interacting with PH domain and leucine zipper 2)
- CBX5 (chromobox 5)
- HEY2 (hes related family bHLH transcription factor with YRPW motif 2)
- MIER1 (MIER1 transcriptional regulator)
- ZNF224 (zinc finger protein 224)
- SPEN (spen family transcriptional repressor)
- GATA1 (GATA binding protein 1)
- GPS2 (G protein pathway suppressor 2)
- SALL2 (spalt like transcription factor 2)
- NACC2 (NACC family member 2)
- CTBP1 (C-terminal binding protein 1)
- RBBP7 (RB binding protein 7, chromatin remodeling factor)
- CHD3 (chromodomain helicase DNA binding protein 3)
- N4BP2L2 (NEDD4 binding protein 2 like 2)
- APPL1 (adaptor protein, phosphotyrosine interacting with PH domain and leucine zipper 1)
- LIN37 (lin-37 DREAM MuvB core complex component)
- REST (RE1 silencing transcription factor)
- SIN3A (SIN3 transcription regulator family member A)
- CDX2 (caudal type homeobox 2)
- TFAP4 (transcription factor AP-4)

Link: http://amigo.geneontology.org/amigo/term/GO:0017053
